Phenotype: increased chemically-elicited antinociception
Species: Mus musculus
Database: Mouse Genome Informatics, Mammalian Phenotype annotations of single-gene genotypes
Description: greater than the normal analgesic effect of chemical substances
Identifier: MP:0001981
Synonyms: enhanced chemically-elicited antinociception; enhanced chemically-induced analgesia
Parent terms: is a abnormal chemically-elicited antinociception

Genes whose perturbation gives this phenotype (8):
- Faah (fatty acid amide hydrolase): Faah<tm1Crv>/Faah<tm1Crv> PMID:16448676; Faah<tm1Crv>/Faah<tm1Crv> PMID:11470906
- Prlhr (prolactin releasing hormone receptor): Prlhr<tm1Map>/Prlhr<tm1Map> PMID:16299503
- Cnr1 (cannabinoid receptor 1): Cnr1<tm1.1Kpm>/Cnr1<tm1.1Kpm> PMID:24719095
- Oprm1 (opioid receptor, mu 1): Oprm1<tm1Jlw>/Oprm1<tm1Jlw> PMID:18207746; Oprm1<tm1Shlz>/Oprm1<tm1Shlz> PMID:21957251
- Arrb2 (arrestin, beta 2): Arrb2<tm1Rjl>/Arrb2<tm1Rjl> PMID:10617462
- Ppp1r14c (protein phosphatase 1, regulatory inhibitor subunit 14C): Ppp1r14c<tm1Uhl>/Ppp1r14c<tm1Uhl> PMID:19819304
- Gpr139 (G protein-coupled receptor 139): Gpr139<tm1.1(KOMP)Vlcg>/Gpr139<tm1.1(KOMP)Vlcg> PMID:31416932
- Slc6a2 (solute carrier family 6 (neurotransmitter transporter, noradrenalin), member 2): Slc6a2<tm1Mca>/Slc6a2<tm1Mca> PMID:11124980
